Organism: Homo sapiens
Source: Harmonizome dataset HMDB Metabolites of Enzymes
Set type: metabolite
Association: protein-metabolite associations by manual literature curation
Measurement: association by literature curation

Genes (34):
- P4HB (prolyl 4-hydroxylase subunit beta)
- CPT1A (carnitine palmitoyltransferase 1A)
- MTTP (microsomal triglyceride transfer protein)
- CETP (cholesteryl ester transfer protein)
- LIPF (lipase F, gastric type)
- PNLIP (pancreatic lipase)
- CES1 (carboxylesterase 1)
- PNLIPRP1 (pancreatic lipase related protein 1)
- LIPA (lipase A, lysosomal acid type)
- LIPC (lipase C, hepatic type)
- DGAT2 (diacylglycerol O-acyltransferase 2)
- PNPLA4 (patatin like domain 4, phospholipase and triacylglycerol lipase)
- LIPE (lipase E, hormone sensitive type)
- MOGAT3 (monoacylglycerol O-acyltransferase 3)
- DGAT1 (diacylglycerol O-acyltransferase 1)
- CD36 (CD36 molecule (CD36 blood group))
- MGLL (monoglyceride lipase)
- APOB (apolipoprotein B)
- APOA5 (apolipoprotein A5)
- APOA4 (apolipoprotein A4)
- LPL (lipoprotein lipase)
- PLB1 (phospholipase B1)
- APOC3 (apolipoprotein C3)
- LIPG (lipase G, endothelial type)
- MOGAT2 (monoacylglycerol O-acyltransferase 2)
- MOGAT1 (monoacylglycerol O-acyltransferase 1)
- CPT1B (carnitine palmitoyltransferase 1B)
- APOA1 (apolipoprotein A1)
- PNLIPRP2 (pancreatic lipase related protein 2 (gene/pseudogene))
- SLC27A1 (solute carrier family 27 member 1)
- APOE (apolipoprotein E)
- PNPLA3 (patatin like domain 3, 1-acylglycerol-3-phosphate O-acyltransferase)
- CPT2 (carnitine palmitoyltransferase 2)
- CEL (carboxyl ester lipase)

Set: TG(18:1(11Z)/18:1(11Z)/22:2(13Z,16Z))
Link: http://www.hmdb.ca/metabolites/HMDB49272
